Transcription factor: NKX2-8 (NK2 homeobox 8)
Species: Homo sapiens
Database: ChEA3 tissue library, endocrine glands
Content: genes co-expressed with the factor in samples of this tissue

Co-expressed genes (300):
TMEM238, SACK1H, CRB3, RTN4R, SPINT1, PPARD, LSR, ZNF865, GNB2, METRNL, C3orf36, CENPB, CLDN7, ZBTB42, CAPNS1, PPDPF, RAB25, CTXN1, PTMS, SH2B2, PRSS8, CNKSR1, AP1M2, RALY, TNK1,
FBXL16, SMPD2, FAM171A2, DDR1, ZNF575, HOMER3, JUP, CCDC92, CD151, CD164L2, EPS8L1, TTC9, RAB11B, GIPC1, SCX, CHPF, PKP3, CEP170B, SPINT2, B3GALT6, SERINC2, TRIP6, XXCOS-LUCA11.5, ELMO3, SH2D4A,
F8A1, PRR36, PDLIM1, AXIN1, TICAM1, KRT19, GJB3, CLDN4, PCK2, EMC10, PRKCSH, S100A6, SPRYD3, SLC25A23, KDF1, TNFRSF12A, WFDC2, CAMSAP3, LMTK3, TRIM47, TRIM8, FOXP4, PRSS23, IGSF8, P3H3,
SSH3, EIF3C, ADGRL1, CDIPT, FLRT3, PPIC, CAPN1, TMEM125, ST14, MYH14, ZNF579, SEMA3F, MISP, CRIP2, GIT1, GRIK5, GNL1, DYNC2I2, ARHGEF16, SIGIRR, VASN, ABHD8, PPP1R11, HRAS, PIP5K1C,
GGT8P, DNAJB2, RING1, LPAR2, FIZ1, GPR27, TMEM54, VAMP8, ORMDL3, SYCE1L, KRT18, MAP2, CD248, MALL, DNLZ, SDF4, TLE5, TAF6, PRR18, ARL8A, RAET1L, TMEM129, CPTP, STXBP2, ZNF319,
GPRIN2, B3GNT9, DDAH2, DDAH1, RASD2, ADAP1, ZNF784, MDFI, ABHD12, DLX3, KDELR1, PTPA, NINJ1, DMTN, EFHD1, RNF187, OPCML, ENTPD2, TMEM255A, NFKBIL1, ZNF428, KRT8, SCAF1, SCN1B, RPS6KA1,
TSC22D1, NAP1L2, ERBB2, PDAP1, TEX261, KRTCAP3, RAB11FIP3, MRTFA, PPP1R14C, TMBIM1, CA11, GAL3ST3, NPM2, PERP, CHMP6, RAI1, GNAI2, PCDHGC3, UPF1, MYO1C, CST6, SHKBP1, TMEM63B, SORBS3, TNFSF13,
CCDC92B, PRR14, RP11-848P1.7, TMC4, FKBP8, DNASE2, SAMD10, AGAP3, LINGO1, MAP1S, ZBTB4, ARTN, FBXW4, SHB, TEAD3, ECI1, PGAP6, LBH, EEFSEC, TRAF4, INHBB, EVPL, COXFA4L2, ABCA3, KRT7,
KCNJ16, AGPAT1, DBN1, HPN, NAALADL1, RTKN, CAPG, ABHD16B, CDS1, PXDC1, EFEMP2, VWA1, KCNK15, LLGL2, SSBP4, FURIN, FLOT2, ZBTB22, RAB34, SYNGR2, GAS6, ZER1, HABP4, GNAS, MYO5B,
NUCB1, RETREG2, DGCR2, OVOL2, SLC44A2, TMEM141, TSPAN9, FAM89B, BHLHE40, PPP1R7, LGALS3, ADORA1, PIGQ, TSPAN1, ZNF768, C1orf210, CDC50B, CKMT1A, CCNO, NENF, HSPB1, NAB2, CRTC1, DRAP1, RNF224,
CLDN3, CYP1A1, GUCY2D, SFN, COL8A2, HTR1F, PITPNM1, CSRP1, TMEM184B, CTSB, ADGRG1, ITPK1, MOB2, MAP3K6, ALOX15B, GSK3A, CDK16, POPDC2, ZDHHC18, CDK18, RTN4RL2, MGAT4B, CHMP1A, LOC102724560, TLE2,
ARHGEF35, NPC2, FSCN2, HEY2, GLIS2, KIF1C, PTK7, CD40, TJP3, EPCAM, PGAP3, PLEKHA4, CYGB, PCBP4, CLDN23, TOB2, ZNF853, STXBP6, LDOC1, NR2F6, MRGPRE, RUSF1, SOX18, SLC39A7, ODAD4
